# motor behavior

Organism: Danio rerio
Source: ZFIN single-gene phenotypes, by affected structure or process
Aspect: biological process

The specific neuromuscular movement of a single organism in response to external or internal stimuli.

Genes whose perturbation gives this phenotype (9):
- mib1 (MIB E3 ubiquitin protein ligase 1): (process quality) mib1<ta52b/+> (TL) ZDB-PUB-200305-3
- smyhc1 (slow myosin heavy chain 1): (decreased process quality) smyhc1<stl582/stl582> ZDB-PUB-201006-8; (decreased process quality) smyhc1<stl584/+> ZDB-PUB-201006-8
- gabrg2 (gamma-aminobutyric acid type A receptor subunit gamma2): (process quality) gabrg2<udm302/udm302> ZDB-PUB-191005-4
- nsfa (N-ethylmaleimide-sensitive factor a): (decreased process quality) nsfa<st53/+>; nsfa<zf3929/+> ZDB-PUB-230408-44; (decreased process quality) nsfa<zf3929/zf3929> ZDB-PUB-230408-44; (decreased process quality) nsfa<st53/st53> ZDB-PUB-230408-44
- gabra1 (gamma-aminobutyric acid type A receptor subunit alpha1): (process quality) gabra1<udm103/udm103> ZDB-PUB-191005-4
- vdrb (vitamin D receptor b): (disrupted) s356tTg + MO2-vdrb ZDB-PUB-160818-14
- epb41l5 (erythrocyte membrane protein band 4.1 like 5): (process quality) epb41l5<y606/+> (TL) ZDB-PUB-200305-3
- wfs1b (Wolfram syndrome 1b (wolframin)): (increased process quality) wfs1b<sa16422/sa16422> (AB) ZDB-PUB-211019-4
- gaa (alpha glucosidase): (decreased process quality) AB + MO2-gaa ZDB-PUB-210317-12

Further genes annotated to more specific terms (1):
- dhcr7 (7-dehydrocholesterol reductase)

Identifier: GO:0061744
Parent terms: is a behavior
Child terms with annotated genes: psychomotor behavior (1)
